Organism: Mus musculus
Source: miEAA, GO Annotations indirect mature

microRNAs (1):
- mmu-miR-24-3p

microRNA set: axon choice point recognition (GO:0016198)
